leukocyte adhesion deficiency
Xenopus tropicalis, Alliance of Genome Resources disease annotations

A combined T cell and B cell immunodeficiency that is characterized by defects affecting how white blood cells respond and travel to the site of a wound or infection affecting the immune system.

Identifier: DOID:6612
Synonyms: congenital leukocyte adherence deficiency; Leukocyte-Adhesion Deficiency Syndrome; Leukocyte-Adhesion Deficiency Syndromes
Parent terms: is a autosomal recessive disease; is a combined T cell and B cell immunodeficiency; is a leukocyte disease
Child terms with annotated genes: leukocyte adhesion deficiency 1 (2); leukocyte adhesion deficiency 3 (2)
Evidence codes: IEA electronic annotation

Associated genes (1):
- itgb2 (integrin subunit beta 2): implicated via orthology, IEA based on ITGB2 (Hsa)

Further genes annotated to more specific terms (2):
fermt3, rasgrp2
